Transcription factor: htz-1 (Histone H2A.V)
Species: Caenorhabditis elegans
Database: TFLink, small- and large-scale evidence

Targets (3):
- plrg-1 (Pleiotropic regulator 1)
- cfap-36 (Cilia- and flagella-associated protein 36)
- let-858 (Pre-mRNA-splicing factor CWC22 homolog)
